Organism: Homo sapiens
Source: Enrichr library BioPlex 2017
Set type: proteins that physically interact with the named protein or belong to its complex
Resource: http://bioplex.hms.harvard.edu/

Genes (51):
TGM1, JUP, LGALS7B, S100A9, S100A7, MAPRE3, PKP3, ARF6, PPL, RAB25, AKAP9, MAPRE1, C3, PM20D1, NDRG1, IVL, IGKC, TYMP, ANXA8, CCDC6, CD207, NIBAN2, CST6, GDPD3, NCCRP1,
EVPL, A2ML1, AKR1B10, ACADVL, GM2A, CRABP2, SCCPDH, SERPINB3, SERPINB5, CDK5RAP2, CALML5, MLF1, LOC100134230, PRKAR2B, POF1B, SERPINB4, LCN2, IGHG2, CSNK1D, IGHG1, CALML3, PRKACB, GATM, CSNK1E, ALDH1A3,
HMGCS2

Set: PDE4DIP
